Organism: Homo sapiens
Source: Harmonizome dataset GeneSigDB Published Gene Signatures
Set type: PubMedID
Association: gene-PubMedID associations by PubMedID of publication reporting gene signature
Measurement: association by data aggregation

Genes (18):
- CDH2 (cadherin 2)
- LAMC1 (laminin subunit gamma 1)
- FGF5 (fibroblast growth factor 5)
- COL5A2 (collagen type V alpha 2 chain)
- WNT5A (Wnt family member 5A)
- TGM2 (transglutaminase 2)
- FBN1 (fibrillin 1)
- IGFBP6 (insulin like growth factor binding protein 6)
- FBLN2 (fibulin 2)
- IGFBP5 (insulin like growth factor binding protein 5)
- FLNC (filamin C)
- VEGFC (vascular endothelial growth factor C)
- PDGFRA (platelet derived growth factor receptor alpha)
- LTBP1 (latent transforming growth factor beta binding protein 1)
- FGF2 (fibroblast growth factor 2)
- NGF (nerve growth factor)
- FN1 (fibronectin 1)
- CDH11 (cadherin 11)

Gene list: 11965536-Table2
Study: PMID:11965536
Link: http://genesigdb.org/genesigdb/signaturedetail.jsp?signatureId=11965536-Table2
